activation of protein kinase B activity
Homo sapiens, Harmonizome dataset GO Biological Process Annotations 2023

Any process that initiates the activity of the inactive enzyme protein kinase B. (Gene Ontology, GO_0032148)

Link: http://amigo.geneontology.org/amigo/term/GO_0032148
Set type: biological process
Association: gene-biological process associations from curated gene annotations
Measurement: association by literature curation

Genes (26):
ANG, DYNAP, INSR, IGF1, CCDC88A, PARK7, PPIA, ADRA2A, PINK1, ITGB1BP1, MTOR, MT3, IL18, GAS6, ADRA2C, PDPK1, ADRA2B, OSBPL8, FGF1, TXN, PDGFB, NRG1, NTRK3, INS, WNT5A,
NTF3
